Organism: Homo sapiens
Source: ChEA3 tissue library, fibroblast
Content: genes co-expressed with the factor in samples of this tissue

Co-expressed genes (300):
LLNLF-187D8.1 PDE11A TRIM72 U2AF1L4 HIF3A LRRC37A KIAA1210 CNR2 MARVELD3 SULT1A1 MIA2 SPATA4 TRIM41 ZNF268 ZDHHC15 RSRC1 PPM1N PCDHB1 C16orf54 LANCL3 RP11-113I24.1 ZNF397 DCUN1D3 ARID3A HMGN1P14
ZNF652 FBXL17 EFR3B PGBD4 BCDIN3D RP5-994D16.11 STRIP2 DNASE1 KLHL30 ZNF333 CD226 BTBD7P1 CNKSR2 DPP6 MOGAT3 RP11-93O17.2 TIMM50 SPATA17 SCUBE1 TIPE1 GPLD1 ZNF578 PER2 MTHFD2P1 RSKR
XKR4 CFAP157 ZSWIM1 AC000367.1 PCDH17 TNFRSF25 SLC26A4 ZNF527 CCDC180 CCR4 GPR85 SLITRK4 UBTFL9 SUZ12P1 KCNJ3 CACNA1A PIGX SHOX STK31 GPR35 KCNMB1 FGF8 ZNF70 FAM184B RP11-451G4.2
USF1 RP11-334E6.2 PPIL6 SYT14 RP11-44M6.3 PTGIR AMER3 TNFRSF13C RBFOX3 LTB4R ERCC4 ADNP CACNA1D LRRC4C GRM3 RAB12 ARHGEF26 RHD RP11-503N18.5 MPZL3 ZNF320 ZNG1E GDPGP1 MYOG DAW1
SHROOM1 RP11-43P5.1 ZNF891 ERBB3 TTC39C ELAVL3 DR1 GPATCH2 RGS9 TIAL1 RAD51C SLC29A4 ZNF280B ZNF100 C10orf67 RP11-111M22.2 ZNF506 CELF4 ADH6 RBM22P2 METTL16 PRCP ZBTB20 H2BC26 TOX4
RP11-473P24.2 EMX2 RAD52 LIPH FMR1 GJD2 IL5RA HNRNPA1P40 DAAM1 HAUS5 KCNJ15 MS4A2 FFAR2 FGF18 CCNC PCDH9 ZNF570 PDGFA RNASEH2B SLITRK5 SDC3 PAK3 ANKRD13D GRIN2A KXD1
AC091493.1 EYA1 TRPM4 CD3G SFI1 RPGRIP1 STARD9 NEK8 FAM76A RP11-680E19.1 NEUROD1 PTAFR WNT3 CADPS ANKS1B SLC3A1 GPALPP1 DENND4A FAM110B SRCIN1 HNRNPA1P54 RP1-34L19.1 FGF12 HOMER2 SLC25A48
ZNF66 MON1B NOG CACNA1E FAM234B PCNX2 MIX23 EFCAB11 MDGA2 PIAS2 KLHL33 PLD5 ITGAX ZNF26 RPS3AP46 CDKL1 COMMD4 NMD3 MRPS23 CARD8 RNF122 HTATSF1P1 ZC2HC1C CRPPA PAX5
SRGAP2B CHST5 CD47 SERAC1 EMP2 ZYG11A LMO3 BTN3A2 STAG2 PRRT2 LYPD4 VAMP2 NOX4 MIR1915HG NIFKP4 RAB2B AC083899.1 PPARA COL19A1 ACSF3 RBM23 ZNF200 HOOK2 MS4A10 BTBD9
ICA1L FADS3 STXBP4 POU2F3 KLLN BIRC3 FBXO48 RRN3P3 SLC35F1 SP110 GABBR2 AC073055.2 CEP152 MYH7B MAFF SLC36A2 SLC30A7 NEK5 RP11-38O23.4 GCNT3 ZNF414 NPAS3 SH2D3A PAX1 HSP90AB7P
AL513523.1 AL513523.2 BPNT1 HDHD3 RIPOR2 CTSLP2 CADM2 TMEM68 LGI1 NKX3-1 NOCT FAM124A ZBTB25 INTS6 ZNF483 HLA-DQA1 FILIP1 ALG14 GPR83 TTC7B CT55 KAT8 METTL2A SCYL3 FCGR2A
GCM1 ZNF778 DCLRE1C SIX3 MEMO1 CAMK2B TNRC6B PLEKHA3 SENP2 TMEM144 CCNL1 TNIP3 MMACHC CEBPZOS RUNX3 TRIM38 RP4-569D19.5 PDZD7 RASGEF1B RP11-154D6.2 ELAPOR1 CDKAL1 CASZ1 SRSF4 ITPRIPL1

Transcription factor: ZNF546 (zinc finger protein 546)
